# cytosol (part 1 of 2)

Organism: Escherichia coli K-12
Source: Gene Ontology annotations
Aspect: cellular component
Evidence codes: EXP inferred from experiment; HDA high-throughput direct assay; IBA biological aspect of ancestor; IC inferred by curator; IDA direct assay; IEA electronic annotation; ISM sequence model; ISS sequence or structural similarity; NAS non-traceable author statement; RCA reviewed computational analysis; TAS traceable author statement

The part of the cytoplasm that does not contain organelles but which does contain other particulate matter, such as protein complexes.

Genes annotated directly (920):
- yjtD: is active in, IBA | located in, IDA PMID:18304323
- panB: located in, IDA PMID:15911532; HDA PMID:16858726; IDA PMID:18304323
- gnsB: located in, IDA PMID:18304323
- rph: located in, IDA PMID:18304323
- yahF: is active in, IBA | located in, IDA PMID:17309111
- yehM: located in, IDA PMID:18304323
- rfbC: is active in, IBA | located in, IDA PMID:15911532; IDA PMID:18304323
- deoB: is active in, IBA | located in, IDA PMID:15911532; IDA PMID:18304323
- cpxR: is active in, IBA | located in, IDA PMID:18304323
- dcuS: located in, IDA PMID:9973351
- nemA: is active in, IBA | located in, IDA PMID:15911532; IDA PMID:18304323; IEA
- asd: is active in, IBA | located in, IDA PMID:15911532; IDA PMID:18304323
- hchA: located in, IDA PMID:15911532; HDA PMID:16858726; IDA PMID:18304323
- yeeN: is active in, IBA | located in, IDA PMID:18304323
- crr: located in, IDA PMID:15911532; HDA PMID:16858726; IDA PMID:18304323
- cfa: located in, IDA PMID:18304323
- patD: located in, IDA PMID:18304323
- purU: is active in, IBA | located in, IDA PMID:18304323
- msrB (methionine sulfoxide reductase B): located in, IDA PMID:17272300; IDA PMID:18304323
- speB: is active in, IBA | located in, IDA PMID:18304323
- fklB: located in, IDA PMID:15911532; HDA PMID:16858726; IDA PMID:18304323
- proB: is active in, IBA | located in, IDA PMID:18304323
- ycaR: is active in, IBA | located in, IDA PMID:18304323
- gltA: is active in, IBA | located in, IDA PMID:15911532; HDA PMID:16858726; IDA PMID:18304323
- rpsH: located in, IDA PMID:18304323
- nfsA: is active in, IBA | located in, IDA PMID:18304323
- gloC: is active in, IBA | located in, IDA PMID:15911532; IDA PMID:18304323
- codA: located in, HDA PMID:16858726
- cspA (cold shock protein CspA): located in, IDA PMID:18304323; IEA
- gpsA: is active in, IBA | located in, IDA PMID:18304323
- yihI: located in, IDA PMID:18304323
- argG (argininosuccinate synthetase): is active in, IBA | located in, IDA PMID:15911532; IDA PMID:18304323
- kbl: is active in, IBA | located in, IDA PMID:15911532; IDA PMID:18304323
- usg: is active in, IBA | located in, IDA PMID:15911532; IDA PMID:18304323
- entE: located in, IDA PMID:18304323
- asnA: is active in, IBA | located in, IDA PMID:15911532; IDA PMID:18304323
- hdhA: is active in, IBA | located in, IDA PMID:15911532; HDA PMID:16858726; IDA PMID:18304323
- glnD: located in, IC PMID:6130097
- yggL: is active in, IBA | located in, IDA PMID:18304323
- rfbA: is active in, IBA | located in, HDA PMID:16858726; IDA PMID:18304323
- yciT (DNA-binding transcriptional dual regulator YciT): located in, IDA PMID:15911532; IDA PMID:18304323
- yihA (GTP-binding protein YihA): is active in, IBA | located in, IDA PMID:17272300
- lacI: located in, HDA PMID:16858726
- pykA: is active in, IBA | located in, HDA PMID:16858726; IDA PMID:18304323
- lsrR: located in, IDA PMID:18304323
- iscS (cysteine desulfurase IscS): located in, IDA PMID:18304323; IEA
- stpA: is active in, IBA | located in, IDA PMID:18304323; IEA
- rbfA: is active in, IBA | located in, IDA PMID:18304323; IC PMID:7535280
- lepA: located in, IDA PMID:18304323; IDA PMID:21300907
- epmA: located in, IDA PMID:18304323
- aroD: is active in, IBA | located in, IDA PMID:15911532; IDA PMID:18304323
- yciI: located in, IDA PMID:15911532
- CheA(L): located in, IDA PMID:334749
- apt (adenine phosphoribosyltransferase): is active in, IBA | located in, IDA PMID:15911532; HDA PMID:16858726; IDA PMID:18304323; IDA PMID:365172
- ClpB95: located in, IDA PMID:15911532; HDA PMID:16858726; IDA PMID:18304323; IEA
- yieF: is active in, IBA | located in, IDA PMID:18304323
- dksA: located in, IDA PMID:15911532; IDA PMID:18304323
- ppsR: located in, IDA PMID:15911532
- hisI: located in, IDA PMID:15911532
- azoR: located in, IDA PMID:17309111; IDA PMID:18304323
- tyrB: is active in, IBA | located in, IDA PMID:15911532; IDA PMID:18304323
- hemL: located in, HDA PMID:16858726
- cheW (chemotaxis protein CheW): located in, IDA PMID:334749
- raiA: is active in, IBA | located in, IDA PMID:17309111; IDA PMID:18304323
- thyA: is active in, IBA | located in, IDA PMID:18304323
- envZ: located in, IDA PMID:2824492
- katE: is active in, IBA | located in, HDA PMID:16858726
- cspD: located in, IDA PMID:18304323; IEA
- rplJ: located in, IDA PMID:15911532; IDA PMID:17309111; IDA PMID:18304323
- fusA: is active in, IBA | located in, IDA PMID:15911532; IDA PMID:18304323
- trxB: located in, IDA PMID:15911532; IDA PMID:18304323; IEA
- gatB: located in, IDA PMID:18304323; RCA PMID:8955298
- infC (translation initiation factor IF-3): is active in, IBA | located in, IDA PMID:18304323
- minD: is active in, IBA | located in, IDA PMID:15911532; IDA PMID:18304323
- carB: located in, IDA PMID:15911532; IDA PMID:18304323
- icd: located in, IDA PMID:15911532; IDA PMID:18304323
- dapF: is active in, IBA | located in, IDA PMID:15911532
- creA: is active in, IBA | located in, IDA PMID:18304323
- fbaB (fructose-bisphosphate aldolase class I): located in, HDA PMID:16858726; IDA PMID:18304323
- lapB: located in, IDA PMID:17309111
- yhgF: is active in, IBA | located in, IDA PMID:17309111; IDA PMID:18304323
- trxC: is active in, IBA | located in, IDA PMID:15911532; IDA PMID:18304323
- purC: is active in, IBA | located in, IDA PMID:15911532; HDA PMID:16858726; IDA PMID:17309111; IDA PMID:18304323
- fadD: located in, TAS PMID:12034706
- helD: is active in, IBA | located in, IDA PMID:18304323
- yciN: located in, IDA PMID:18304323
- mtlD: located in, IDA PMID:18304323
- rbsD: is active in, IBA | located in, IDA PMID:18304323
- dfp (fused 4'-phosphopantothenoylcysteine decarboxylase and phosphopantothenoylcysteine synthetase): located in, IDA PMID:15911532; IDA PMID:18304323
- rfaD: located in, IDA PMID:15911532; HDA PMID:16858726; IDA PMID:18304323
- lysU: is active in, IBA | located in, HDA PMID:16858726; IDA PMID:18304323; IEA
- ridA: is active in, IBA | located in, IDA PMID:15911532; IDA PMID:18304323
- def: located in, IDA PMID:18304323
- gltD: located in, IDA PMID:18304323
- pfkA: located in, IDA PMID:15911532; IDA PMID:18304323
- ffh: located in, IDA PMID:18304323
- gyrA: located in, IDA PMID:18304323
- yjdM: is active in, IBA | located in, IDA PMID:15911532; IDA PMID:18304323
- mreC: located in, RCA PMID:15612918
- yciO: is active in, IBA | located in, IDA PMID:15911532; IDA PMID:18304323
- trpB (tryptophan synthase subunit beta): located in, IDA PMID:15911532
- gshA: is active in, IBA | located in, IDA PMID:18304323
- sra: located in, IDA PMID:18304323
- efeB: is active in, IBA | located in, EXP PMID:19564607
- tusA: located in, IDA PMID:10830496
- luxS: is active in, IBA | located in, IDA PMID:15911532; IDA PMID:18304323
- ispH (4-hydroxy-3-methylbut-2-enyl diphosphate reductase): is active in, IBA | located in, IDA PMID:15911532; IDA PMID:18304323
- mdaB (NADPH:quinone oxidoreductase MdaB): is active in, IBA | located in, IDA PMID:18304323
- hscB: located in, IDA PMID:15911532; IDA PMID:18304323
- gabT: is active in, IBA | located in, IDA PMID:18304323
- dcp: is active in, IBA | located in, IDA PMID:18304323; IEA
- glnS (glutamine--tRNA ligase): is active in, IBA | located in, IDA PMID:15911532; IDA PMID:18304323
- ilvE: is active in, IBA | located in, IDA PMID:18304323
- manA: is active in, IBA | located in, IDA PMID:18304323
- dusA: is active in, IBA | located in, IDA PMID:17309111; IDA PMID:18304323
- rfbD: is active in, IBA | located in, IDA PMID:18304323
- rpsF: located in, IDA PMID:15911532; IDA PMID:18304323
- cdd: is active in, IBA | located in, HDA PMID:16858726; IDA PMID:18304323; IDA PMID:827549; IEA
- mog: is active in, IBA | located in, IDA PMID:18304323
- xseB: is active in, IBA | located in, IDA PMID:18304323
- amn: is active in, IBA | located in, IDA PMID:18304323
- ygeH (putative transcriptional regulator YgeH): located in, IDA PMID:17272300
- fadR: located in, IDA PMID:18304323
- yqiK: located in, IDA PMID:17272300; RCA PMID:31062059
- rplD: located in, IDA PMID:17309111; IDA PMID:18304323
- ptsI: located in, HDA PMID:16858726
- ispD: located in, IDA PMID:18304323
- asnB: is active in, IBA | located in, IDA PMID:15911532; IDA PMID:18304323
- rplE: located in, IDA PMID:17309111; IDA PMID:18304323
- hflK: located in, IDA PMID:18304323
- rpoC: located in, IDA PMID:18304323; IEA
- queF: is active in, IBA | located in, IDA PMID:18304323
- ptsH: located in, IDA PMID:18304323
- accB: located in, IDA PMID:15911532
- deoD: is active in, IBA | located in, HDA PMID:16858726; IDA PMID:18304323
- groS: located in, IDA PMID:15911532; HDA PMID:16858726; IDA PMID:18304323
- htpG: is active in, IBA | located in, IDA PMID:15911532; HDA PMID:16858726; IDA PMID:18304323
- yfjP: is active in, IBA | located in, IDA PMID:17272300
- yaaA: located in, IDA PMID:18304323
- yjhU: located in, IDA PMID:18304323
- ybdZ: is active in, IBA | located in, IDA PMID:18304323
- gnd: is active in, IBA | located in, IDA PMID:15911532; IDA PMID:18304323
- rdgB: is active in, IBA | located in, IDA PMID:18304323
- dhaK: is active in, IBA | located in, HDA PMID:16858726; IDA PMID:18304323
- truC: is active in, IBA | located in, IDA PMID:18304323
- folE: located in, IDA PMID:18304323
- thrB: located in, IDA PMID:15911532; IDA PMID:18304323
- pncA: located in, IDA PMID:4146188
- tas: is active in, IBA | located in, IDA PMID:18304323
- osmC: is active in, IBA | located in, IDA PMID:15911532; IDA PMID:18304323
- frmA: is active in, IBA | located in, HDA PMID:16858726; IDA PMID:18304323
- sspA: located in, IDA PMID:15911532; IDA PMID:18304323
- uvrD: is active in, IBA | located in, IDA PMID:18304323; IDA PMID:6135974
- sodB: located in, HDA PMID:16858726
- yfcD: located in, IDA PMID:15911532; IDA PMID:18304323
- yajQ: is active in, IBA | located in, IDA PMID:15911532; IDA PMID:18304323
- pncB (nicotinate phosphoribosyltransferase): is active in, IBA | located in, IDA PMID:18304323
- fliA: located in, IDA PMID:15911532
- grcA: located in, IDA PMID:15911532; IDA PMID:18304323
- fbaA: is active in, IBA | located in, IDA PMID:15911532; IDA PMID:18304323
- glk (glucokinase): is active in, IBA | located in, IDA PMID:18304323
- paaC: is active in, IBA | located in, IDA PMID:17309111; NAS PMID:21247899
- pyrG: is active in, IBA | located in, IDA PMID:15911532; HDA PMID:16858726; IDA PMID:18304323
- acpP: is active in, IBA | located in, IDA PMID:15911532
- panC: is active in, IBA | located in, IDA PMID:15911532; HDA PMID:16858726; IDA PMID:18304323
- hslU: located in, IDA PMID:15911532; IDA PMID:18304323
- modE: located in, IDA PMID:18304323
- prmB: is active in, IBA | located in, IDA PMID:15911532; IDA PMID:18304323
- bfr: is active in, IBA | located in, HDA PMID:16858726; IDA PMID:18304323
- aroG: located in, IDA PMID:15911532; IDA PMID:18304323
- pck: is active in, IBA | located in, IDA PMID:15911532; IDA PMID:18304323
- map: is active in, IBA | located in, IDA PMID:15911532; IDA PMID:17272300; IDA PMID:18304323
- intD: located in, IDA PMID:18304323
- ispB: located in, IDA PMID:18304323
- pssA: is active in, IBA | located in, IDA PMID:18304323
- yrdA: located in, IDA PMID:15911532
- pdxJ (pyridoxine 5'-phosphate synthase): is active in, IBA | located in, HDA PMID:16858726; IDA PMID:18304323
- mprA (DNA-binding transcriptional regulator MprA): located in, IDA PMID:18304323
- pgk (phosphoglycerate kinase): is active in, IBA | located in, IDA PMID:18304323
- ihfA: is active in, IBA | located in, IDA PMID:18304323
- ldcA: is active in, IBA | located in, IDA PMID:10428950; IDA PMID:18304323
- dapD: located in, IDA PMID:15911532; IDA PMID:18304323
- lysC: is active in, IBA | located in, IDA PMID:18304323
- fumA (fumarase A): is active in, IBA | located in, HDA PMID:16858726
- yicC: located in, IDA PMID:18304323
- prfA: located in, IDA PMID:18304323; IEA
- aroC: is active in, IBA | located in, IDA PMID:15911532; IDA PMID:18304323
- EfpL: located in, IDA PMID:15911532; IEA
- sseA: is active in, IBA | located in, IDA PMID:15911532; IDA PMID:18304323
- fabB: is active in, IBA | located in, IDA PMID:15911532; HDA PMID:16858726; IDA PMID:18304323
- zapB: located in, IDA PMID:15911532; IDA PMID:18304323
- cheR (chemotaxis protein methyltransferase): located in, IDA PMID:334749
- rpoA: located in, IDA PMID:15911532; IDA PMID:18304323
- hscA: is active in, IBA | located in, IDA PMID:18304323
- tldE: is active in, IBA | located in, IDA PMID:15911532; IDA PMID:18304323
- bipA: is active in, IBA | located in, IDA PMID:15911532; IDA PMID:17309111; IDA PMID:18304323
- kdsB: is active in, IBA | located in, IDA PMID:18304323
- betB: is active in, IBA | located in, IDA PMID:18304323; IDA PMID:3512525
- adk: is active in, IBA | located in, IDA PMID:15911532; IDA PMID:17272300; IDA PMID:17309111; IDA PMID:18304323
- narL: located in, IDA PMID:18304323
- metH (cobalamin-dependent methionine synthase): is active in, IBA | located in, IDA PMID:18304323
- metJ: located in, IDA PMID:18304323
- accA: located in, IDA PMID:15911532; IDA PMID:18304323
- yahI: is active in, IBA | located in, IDA PMID:17309111; IDA PMID:18304323
- fabA: is active in, IBA | located in, IDA PMID:18304323
- yhbO: is active in, IBA | located in, IDA PMID:16380269
- parE: located in, IDA PMID:18304323
- hinT: is active in, IBA | located in, IDA PMID:18304323
- ispU: is active in, IBA | located in, IDA PMID:18304323
- moeB: is active in, IBA | located in, IDA PMID:15911532
- purM: is active in, IBA | located in, IDA PMID:15911532; IDA PMID:18304323
- murB: is active in, IBA | located in, IDA PMID:18304323
- aspA: is active in, IBA | located in, IDA PMID:15911532; HDA PMID:16858726; IDA PMID:18304323
- yfeX: is active in, IBA | located in, IDA PMID:15911532; IDA PMID:18304323
- pflA: is active in, IBA | located in, IDA PMID:15911532
- rpoD: located in, IDA PMID:18304323
- nadC: is active in, IBA | located in, IDA PMID:15911532
- ybeZ: is active in, IBA | located in, IDA PMID:15911532; IDA PMID:18304323
- insH5: is active in, IBA | located in, IDA PMID:17309111
- rffH: is active in, IBA | located in, IDA PMID:18304323
- rplY: located in, IDA PMID:18304323
- eda: located in, IDA PMID:15911532; HDA PMID:16858726; IDA PMID:18304323
- pnp: is active in, IBA | located in, IDA PMID:15911532; HDA PMID:16858726; IDA PMID:18304323; IEA
- IF-2: is active in, IBA | located in, IDA PMID:18304323
- mtn: is active in, IBA | located in, IDA PMID:15911532
- hupB: is active in, IBA | located in, IDA PMID:18304323; IEA
- ibpA: located in, IDA PMID:18304323
- waaF: is active in, IBA | located in, IDA PMID:17309111; IDA PMID:18304323
- prlC (oligopeptidase A): is active in, IBA | located in, IDA PMID:18304323; IEA
- tdcB: located in, IDA PMID:18304323
- rplU: located in, IDA PMID:17309111
- ribC (riboflavin synthase): is active in, IBA | located in, IDA PMID:18304323
- umuD: located in, IC PMID:10430871
- ybaB: is active in, IBA | located in, IDA PMID:18304323
- pflB: is active in, IBA | located in, IDA PMID:15911532; IDA PMID:17309111; IDA PMID:18304323
- galE: is active in, IBA | located in, IDA PMID:15911532; HDA PMID:16858726; IDA PMID:18304323
- spoT: located in, IDA PMID:18304323
- selD: located in, IDA PMID:15911532; IDA PMID:18304323
- talA: is active in, IBA | located in, IDA PMID:15911532; IDA PMID:18304323
- nrdA: located in, IDA PMID:18304323
- rsmB: is active in, IBA | located in, IDA PMID:18304323
- yheS: located in, RCA PMID:16397293
- rsuA: is active in, IBA | located in, IDA PMID:15911532; IDA PMID:18304323; IEA
- metG: is active in, IBA | located in, HDA PMID:16858726
- zapD: located in, IDA PMID:18304323
- rplL: located in, IDA PMID:15911532; IDA PMID:18304323
- dnaA: located in, IDA PMID:18304323
- hcxB: located in, IDA PMID:18304323
- trhP: is active in, IBA | located in, IDA PMID:18304323
- paaB: located in, NAS PMID:21247899
- cspE: located in, IDA PMID:15911532; IDA PMID:18304323; IEA
- gloA: is active in, IBA | located in, IDA PMID:18304323
- yfcE: is active in, IBA | located in, IDA PMID:15911532; IDA PMID:18304323
- pdxB: is active in, IBA | located in, IDA PMID:15911532; IDA PMID:18304323; IEA
- ydjA: is active in, IBA | located in, IDA PMID:15911532; IDA PMID:18304323
- ydhF: is active in, IBA | located in, IDA PMID:18304323
- dcd (dCTP deaminase): located in, IDA PMID:18304323
- ykgG: is active in, IBA | located in, IDA PMID:15911532
- rpsD: located in, IDA PMID:18304323
- fdhE: is active in, IBA | located in, IDA PMID:18304323
- tldD: is active in, IBA | located in, IDA PMID:15911532; IDA PMID:18304323
- yaiW: located in, IDA PMID:18304323
- groL: located in, HDA PMID:16858726; IDA PMID:18304323
- frdA: located in, IDA PMID:10373108; IDA PMID:6754697
- elbB: located in, IDA PMID:15911532; IDA PMID:18304323
- hisS: is active in, IBA | located in, IDA PMID:15911532; IDA PMID:18304323
- pyrE: located in, IDA PMID:18304323
- ftnA: is active in, IBA | located in, HDA PMID:16858726; IDA PMID:18304323
- ybhA: is active in, IBA | located in, IDA PMID:18304323
- rpmE: located in, IDA PMID:18304323
- yeeZ: located in, IDA PMID:18304323
- lipA: located in, IDA PMID:18304323
- thiG: located in, IDA PMID:15911532; IDA PMID:18304323
- yebG: located in, IDA PMID:18304323
- yjbJ: located in, IDA PMID:18304323
- accC: located in, IDA PMID:15911532; IDA PMID:18304323
- yieP: located in, IDA PMID:18304323
- mnmE: is active in, IBA | located in, IDA PMID:10601028; IDA PMID:17272300
- glmU: is active in, IBA | located in, IDA PMID:15911532; IDA PMID:18304323
- hldE: is active in, IBA | located in, IDA PMID:15911532; IDA PMID:18304323
- gatA: located in, IDA PMID:18304323; RCA PMID:8955298
- fadI (3-ketoacyl-CoA thiolase FadI): is active in, IBA | located in, IDA PMID:18304323
- ycjR: located in, IDA PMID:17309111
- slyD: is active in, IBA | located in, IDA PMID:15911532; IDA PMID:18304323
- sodA: located in, IDA PMID:18304323
- yehQ: located in, IDA PMID:18304323
- rpmB: located in, IDA PMID:18304323
- glf: is active in, IBA | located in, IDA PMID:15911532; IDA PMID:18304323
- selA: is active in, IBA | located in, IDA PMID:15911532
- purA: located in, IDA PMID:15911532; HDA PMID:16858726; IDA PMID:18304323
- hemE: is active in, IBA | located in, IDA PMID:15911532; IDA PMID:18304323
- ygfB: is active in, IBA | located in, IDA PMID:18304323
- metK: is active in, IBA | located in, IDA PMID:15911532; HDA PMID:16858726; IDA PMID:17272300; IDA PMID:17309111; 1 more
- fabF: is active in, IBA | located in, HDA PMID:16858726
- rnc: is active in, IBA | located in, IDA PMID:15911532; IDA PMID:18304323; IDA PMID:23893733
- thiC: is active in, IBA | located in, IDA PMID:18304323
- trkA (NAD-binding component of Trk potassium transporters): located in, IDA PMID:2674131
- ygaM: located in, IDA PMID:17309111
- sucC: is active in, IBA | located in, IDA PMID:18304323
- yhhX: is active in, IBA | located in, IDA PMID:18304323
- cyaY: is active in, IBA | located in, IDA PMID:17650323; IDA PMID:18304323
- ndk: located in, IDA PMID:15911532; IDA PMID:18304323
- fhuF: located in, IDA PMID:9990318
- valS: is active in, IBA | located in, IDA PMID:18304323
- gltB: located in, IDA PMID:18304323
- udp: is active in, IBA | located in, IDA PMID:15911532; HDA PMID:16858726; IDA PMID:18304323
- yecM: is active in, IBA | located in, IDA PMID:15911532
- dcyD: is active in, IBA | located in, IDA PMID:15911532; IDA PMID:18304323; IDA PMID:3132906
- ubiD: is active in, IBA | located in, IDA PMID:18304323
- trpA: is active in, IBA | located in, IDA PMID:15911532; IDA PMID:18304323
- cysK: located in, IDA PMID:15911532; HDA PMID:16858726; IDA PMID:18304323
- dapE: is active in, IBA | located in, IDA PMID:18304323
- grxB: located in, IDA PMID:18304323; IDA PMID:9111025; IEA
- rpsS: located in, IDA PMID:18304323
- pdeC: located in, RCA PMID:29514851
- skp: located in, HDA PMID:16858726
- rpsJ: located in, IDA PMID:18304323
- grxD: located in, IDA PMID:15911532; IDA PMID:18304323
- yajD: is active in, IBA | located in, IDA PMID:15911532
- proC: located in, IDA PMID:15911532; IDA PMID:18304323
- ydjY: located in, IDA PMID:17309111
- gstB: located in, IDA PMID:18304323
- murE: is active in, IBA | located in, IDA PMID:18304323
- rsmC: located in, IDA PMID:18304323
- gnsA: located in, IDA PMID:18304323
- folX: is active in, IBA | located in, IDA PMID:18304323
- adhE: located in, IDA PMID:15911532; HDA PMID:16858726; IDA PMID:18304323
- umpH: located in, IDA PMID:18304323
- cmoA: is active in, IBA | located in, IDA PMID:15911532; IDA PMID:18304323
- proQ: is active in, IBA | located in, IDA PMID:18304323
- hslR: located in, IDA PMID:18304323
- rpmF: located in, IDA PMID:17309111; IDA PMID:18304323
- fdx: is active in, IBA | located in, IDA PMID:18304323
- pepQ: is active in, IBA | located in, IDA PMID:15911532; IDA PMID:18304323
- maeA: is active in, IBA | located in, IDA PMID:18304323
- yfcZ: is active in, IBA | located in, IDA PMID:18304323
- bolA: is active in, IBA | located in, IDA PMID:18304323
- pepB: located in, IDA PMID:15911532; HDA PMID:16858726; IDA PMID:18304323
- speE: is active in, IBA | located in, IDA PMID:15911532; HDA PMID:16858726; IDA PMID:18304323
- ribB: is active in, IBA | located in, IDA PMID:15911532; HDA PMID:16858726; IDA PMID:18304323; IEA
- dnaB: is active in, IBA | located in, IDA PMID:15911532
- ydfG: is active in, IBA | located in, IDA PMID:18304323
- miaB: is active in, IBA | located in, IDA PMID:18304323
- kdsA: is active in, IBA | located in, IDA PMID:15911532; HDA PMID:16858726; IDA PMID:18304323
- mlaB: located in, IDA PMID:17309111; IDA PMID:18304323
- zinT: located in, IDA PMID:12480884
- fpr: located in, IDA PMID:18304323
- pyrB: located in, IDA PMID:15911532; IDA PMID:18304323
- tatD: located in, IDA PMID:10747959; IDA PMID:25114049
- H-NS: is active in, IBA | located in, IDA PMID:15911532; IDA PMID:18304323; IEA
- yjjA: located in, IDA PMID:18304323
- rcsB: located in, IDA PMID:18304323
- qmcA: located in, RCA PMID:16573693
- talB: is active in, IBA | located in, IDA PMID:15911532; HDA PMID:16858726; IDA PMID:18304323
- tpiA: is active in, IBA | located in, IDA PMID:15911532; HDA PMID:16858726; IDA PMID:18304323
- thiF (sulfur carrier protein ThiS adenylyltransferase): is active in, IBA | located in, IDA PMID:18304323
- entF: is active in, IBA | located in, IDA PMID:10692387; IDA PMID:18304323
- pxpC: is active in, IBA | located in, IDA PMID:18304323
- nusA: is active in, IBA | located in, IDA PMID:15911532; IDA PMID:17272300; IDA PMID:18304323
- rplQ: located in, IDA PMID:18304323
- yggX: is active in, IBA | located in, IDA PMID:17309111; IDA PMID:18304323
- dadX: is active in, IBA | located in, IDA PMID:13292
- ycaC: located in, HDA PMID:16858726
- sucB: is active in, IBA | located in, IDA PMID:10806384; IDA PMID:15911532; IDA PMID:18304323
- deoC: located in, HDA PMID:16858726; IDA PMID:18304323
- minC (Z-ring positioning protein MinC): is active in, IBA | located in, IDA PMID:18304323
- qorA: is active in, IBA | located in, IDA PMID:18304323
- yhbY: is active in, IBA | located in, IDA PMID:18304323
- csrA: is active in, IBA | located in, IDA PMID:18304323
- nadE: located in, IDA PMID:18304323
- mfd: located in, IDA PMID:18304323
- gldA: is active in, IBA | located in, IDA PMID:15911532
- thiM: located in, IDA PMID:18304323
- hsdM: located in, IDA PMID:18304323
- rpsL: located in, IDA PMID:18304323
- lpxA: is active in, IBA | located in, IDA PMID:18304323
- galF: is active in, IBA | located in, IDA PMID:15911532; IDA PMID:18304323; IEA
- rbsK: is active in, IBA | located in, IDA PMID:15911532; IDA PMID:18304323
- ydcY: located in, IDA PMID:18304323
- RF2: is active in, IBA | located in, IDA PMID:15911532; IDA PMID:18304323
- yqgE: is active in, IBA | located in, IDA PMID:15911532; IDA PMID:18304323
- infA: is active in, IBA | located in, IDA PMID:18304323
- nfeF: located in, IDA PMID:18304323
- glmS: is active in, IBA | located in, HDA PMID:16858726; IDA PMID:18304323
- uspD: located in, IDA PMID:17309111
- recN: located in, IDA PMID:16914543
- can: located in, HDA PMID:16858726; IDA PMID:18304323
- purT: is active in, IBA | located in, IDA PMID:18304323
- ibaG (acid stress protein IbaG): located in, IDA PMID:18304323
- ybcJ: located in, IDA PMID:18304323
- cmk: is active in, IBA | located in, IDA PMID:15911532; IDA PMID:18304323
- gyrB: located in, IDA PMID:15911532; IDA PMID:18304323
- rplS: located in, IDA PMID:18304323; IEA
- wbbJ: located in, IDA PMID:17309111
- recG: located in, IDA PMID:17272300
- phoP: is active in, IBA | located in, IDA PMID:15911532; IDA PMID:18304323
- grxC: located in, IDA PMID:18304323
- hslV: located in, HDA PMID:16858726; IDA PMID:18304323
- nadA: is active in, IBA | located in, IDA PMID:15911532; IDA PMID:18304323
- treC (trehalose-6-phosphate hydrolase): located in, IDA PMID:18304323
- ahpF: is active in, IBA | located in, IDA PMID:15911532; HDA PMID:16858726; IDA PMID:17309111; IDA PMID:18304323; 1 more
- ilvD (dihydroxy-acid dehydratase): is active in, IBA | located in, IDA PMID:18304323
- kduI: located in, HDA PMID:16858726
- dkgA: is active in, IBA | located in, IDA PMID:15911532
- tsaC: is active in, IBA | located in, IDA PMID:15911532; IDA PMID:18304323
- pspA: is active in, IBA | located in, IDA PMID:18304323
- msrC: is active in, IBA | located in, IDA PMID:15911532; IDA PMID:18304323
- galT: located in, IDA PMID:18304323
- dhaM: located in, IDA PMID:15911532; IDA PMID:18304323
- leuA: is active in, IBA | located in, IDA PMID:18304323
- tdk: is active in, IBA | located in, IDA PMID:18304323
- rimO: is active in, IBA | located in, IDA PMID:18304323
- topA: located in, IDA PMID:18304323
- hisF: located in, IDA PMID:15911532
- guaC: is active in, IBA | located in, IDA PMID:15911532; IDA PMID:18304323
- solA: is active in, IBA | located in, IDA PMID:18304323
- serS (serine--tRNA ligase): is active in, IBA | located in, IDA PMID:15911532; HDA PMID:16858726; IDA PMID:18304323
- rluC: is active in, IBA | located in, IDA PMID:18304323
- yagA: located in, IDA PMID:17309111
- poxB: located in, HDA PMID:16858726; IDA PMID:18304323
- ybiB: is active in, IBA | located in, IDA PMID:18304323
- mioC: located in, IDA PMID:18304323
- clpX: located in, IDA PMID:15911532; IDA PMID:18304323
- panD: is active in, IBA | located in, IDA PMID:18304323
- purK: is active in, IBA | located in, IDA PMID:18304323
- rplK: located in, IDA PMID:18304323
- deoA: is active in, IBA | located in, IDA PMID:18304323
- aceE (pyruvate dehydrogenase E1 component): located in, HDA PMID:16858726
- kbaY: is active in, IBA | located in, IDA PMID:18304323
- ygiN: is active in, IBA | located in, IDA PMID:18304323
- fnr: is active in, IBA | located in, IDA PMID:18304323
- thrS: is active in, IBA | located in, IDA PMID:18304323
- alaS (alanine--tRNA ligase/DNA-binding transcriptional repressor): is active in, IBA | located in, IDA PMID:15911532; HDA PMID:16858726; IDA PMID:18304323
- avtA: is active in, IBA | located in, IDA PMID:18304323
- yceH: located in, IDA PMID:18304323
- ppiB: located in, IDA PMID:15911532; IDA PMID:18304323; IDA PMID:2007139
- speD: is active in, IBA | located in, IDA PMID:18304323
- ygiM: located in, IDA PMID:17309111; IDA PMID:18304323
- pgl: is active in, IBA | located in, IDA PMID:18304323
- queA: located in, IDA PMID:18304323
- qorB: is active in, IBA | located in, IDA PMID:18304323
- fabD: is active in, IBA | located in, IDA PMID:15911532; IDA PMID:18304323
- hxpB: located in, IDA PMID:18304323
- ftsY: located in, IDA PMID:8194520
- tktB (transketolase 2): is active in, IBA | located in, IDA PMID:18304323; IEA
- nusG: is active in, IBA | located in, IDA PMID:15911532; IDA PMID:18304323; IEA
- iscR: is active in, IBA | located in, IDA PMID:18304323
- fdoG: located in, IDA PMID:9852007
- metL: is active in, IBA | located in, IDA PMID:18304323
- dsdA: located in, IDA PMID:18304323
- yceD: is active in, IBA | located in, IDA PMID:15911532; IDA PMID:18304323
- cysS: is active in, IBA | located in, IDA PMID:18304323
- gmhB: is active in, IBA | located in, IDA PMID:18304323
- iadA: located in, IDA PMID:18304323
- gmk: is active in, IBA | located in, IDA PMID:18304323
- ytfE: is active in, IBA | located in, IDA PMID:17309111
- rplX: located in, IDA PMID:18304323; IEA
- acs: is active in, IBA | located in, IDA PMID:18304323
- ahpC: is active in, IBA | located in, IDA PMID:15911532; HDA PMID:16858726; IDA PMID:18304323
- mnmA: located in, IDA PMID:18304323
- mqo: located in, IDA PMID:18304323
- hisA: is active in, IBA | located in, IDA PMID:15911532
- pgi: is active in, IBA | located in, HDA PMID:16858726; IDA PMID:18304323
- ybfF: located in, IDA PMID:15911532; IDA PMID:18304323
- gcvH: is active in, IBA | located in, IDA PMID:18304323
- fucI: located in, HDA PMID:16858726
- EF-P: located in, IDA PMID:1105576; IEA
- hipA: is active in, IBA | located in, IDA PMID:18304323
- ppc (phosphoenolpyruvate carboxylase): is active in, IBA | located in, IDA PMID:15911532; IDA PMID:18304323
- wecB: is active in, IBA | located in, IDA PMID:18304323; IDA PMID:8226648

Identifier: GO:0005829
Parent terms: is a cellular anatomical structure; part of cytoplasm
Child terms with annotated genes: phosphopyruvate hydratase complex (1); cytosolic DNA-directed RNA polymerase complex (7); 6-phosphofructokinase complex (1); ribonucleoside-diphosphate reductase complex (4); 3-isopropylmalate dehydratase complex (2); chaperonin ATPase complex (2); cytosolic ribosome (57); cytosolic proteasome complex (5); H-NS-Hha complex (2); bacterial degradosome (4); H-NS complex (1); molybdopterin adenylyltransferase complex (2); ModE complex (1); alkanesulfonate monooxygenase complex (1); FMN reductase complex (1); taurine dioxygenase complex (1); sulfurtransferase complex (18); diamine N-acetyltransferase complex (1); FtsBL complex (2)
